Adult Acute Myeloblastic Leukemia
Homo sapiens, Enrichr library DisGeNET

Set type: genes associated with a disease
Resource: https://www.disgenet.org

Genes (101):
- GSTP1 (glutathione S-transferase pi 1)
- TET2 (tet methylcytosine dioxygenase 2)
- BCORL1 (BCL6 corepressor like 1)
- KITLG (KIT ligand)
- TAM (Myeloproliferative syndrome, transient (transient abnormal)
- EPHX1 (epoxide hydrolase 1)
- HPGDS (hematopoietic prostaglandin D synthase)
- IDH2 (isocitrate dehydrogenase (NADP(+)) 2)
- ABCB1 (ATP binding cassette subfamily B member 1)
- SLCO6A1 (solute carrier organic anion transporter family member 6A1)
- TWIST2 (twist family bHLH transcription factor 2)
- IGFBP2 (insulin like growth factor binding protein 2)
- MSH3 (mutS homolog 3)
- RBM15 (RNA binding motif protein 15)
- CFLAR (CASP8 and FADD like apoptosis regulator)
- HOXC11 (homeobox C11)
- DAP (death associated protein)
- IDH1 (isocitrate dehydrogenase (NADP(+)) 1)
- PHF6 (PHD finger protein 6)
- CYP2B6 (cytochrome P450 family 2 subfamily B member 6)
- DNMT3A (DNA methyltransferase 3 alpha)
- LGALS3 (galectin 3)
- CEBPZ (CCAAT enhancer binding protein zeta)
- HOXC13 (homeobox C13)
- CDKN2A (cyclin dependent kinase inhibitor 2A)
- NXT1 (nuclear transport factor 2 like export factor 1)
- NT5C2 (5'-nucleotidase, cytosolic II)
- TERT (telomerase reverse transcriptase)
- EGFR (epidermal growth factor receptor)
- NF1 (neurofibromin 1)
- CYP1A1 (cytochrome P450 family 1 subfamily A member 1)
- TP53 (tumor protein p53)
- MTOR (mechanistic target of rapamycin kinase)
- TBC1D9 (TBC1 domain family member 9)
- CEBPA (CCAAT enhancer binding protein alpha)
- NUP98 (nucleoporin 98 and 96 precursor)
- ABCC1 (ATP binding cassette subfamily C member 1 (ABCC1 blood group))
- BCL11A (BCL11 transcription factor A)
- THPO (thrombopoietin)
- HIF1A (hypoxia inducible factor 1 subunit alpha)
- BCL2L1 (BCL2 like 1)
- WLS (Wnt ligand secretion mediator)
- EFS (embryonal Fyn-associated substrate)
- CD33 (CD33 molecule)
- BABAM2 (BRISC and BRCA1 A complex member 2)
- GSTK1 (glutathione S-transferase kappa 1)
- CCR7 (C-C motif chemokine receptor 7)
- MRTFA (myocardin related transcription factor A)
- NT5C3A (5'-nucleotidase, cytosolic IIIA)
- BCL2 (BCL2 apoptosis regulator)
- HOXA9 (homeobox A9)
- CDKN2B (cyclin dependent kinase inhibitor 2B)
- MARCKSL1 (MARCKS like 1)
- ASXL1 (ASXL transcriptional regulator 1)
- CNDP2 (carnosine dipeptidase 2)
- VEGFC (vascular endothelial growth factor C)
- FLT1 (fms related receptor tyrosine kinase 1)
- MPG (N-methylpurine DNA glycosylase)
- BIRC7 (baculoviral IAP repeat containing 7)
- SEMA6A (semaphorin 6A)
- NCAM1 (neural cell adhesion molecule 1)
- FLT3 (fms related receptor tyrosine kinase 3)
- MDM4 (MDM4 regulator of p53)
- ESR1 (estrogen receptor 1)
- DYRK1A (dual specificity tyrosine phosphorylation regulated kinase 1A)
- MTHFR (methylenetetrahydrofolate reductase)
- YWHAE (tyrosine 3-monooxygenase/tryptophan 5-monooxygenase activation protein epsilon)
- PAFAH1B1 (platelet activating factor acetylhydrolase 1b regulatory subunit 1)
- FANCA (FA complementation group A)
- SMARCB1 (SWI/SNF related BAF chromatin remodeling complex subunit B1)
- AURKA (aurora kinase A)
- IL7R (interleukin 7 receptor)
- CBFB (core-binding factor subunit beta)
- THADA (THADA armadillo repeat containing)
- MDM2 (MDM2 proto-oncogene)
- GSTM1 (glutathione S-transferase mu 1)
- GAS6 (growth arrest specific 6)
- TUG1 (taurine up-regulated 1)
- VEGFA (vascular endothelial growth factor A)
- RUNX1 (RUNX family transcription factor 1)
- GSTT1 (glutathione S-transferase theta 1)
- SPRY4 (sprouty RTK signaling antagonist 4)
- CSF3 (colony stimulating factor 3)
- MRPL28 (mitochondrial ribosomal protein L28)
- NPM1 (nucleophosmin 1)
- PTPN11 (protein tyrosine phosphatase non-receptor type 11)
- WT1 (WT1 transcription factor)
- ABCG2 (ATP binding cassette subfamily G member 2 (JR blood group))
- MPO (myeloperoxidase)
- PRAME (PRAME nuclear receptor transcriptional regulator)
- SF3B1 (splicing factor 3b subunit 1)
- KMT2A (lysine methyltransferase 2A)
- MLLT11 (MLLT11 transcription factor 7 cofactor)
- ERG (ETS transcription factor ERG)
- CD34 (CD34 molecule)
- BCR (BCR activator of RhoGEF and GTPase)
- MECOM (MDS1 and EVI1 complex locus)
- ITGAM (integrin subunit alpha M)
- PRDM16 (PR/SET domain 16)
- CSF2 (colony stimulating factor 2)
- SUB1 (SUB1 regulator of transcription)
